Gene set: Sepsis_Splenocyte_GSE4479
Species: Homo sapiens
Database: Harmonizome dataset GEO Signatures of Differentially Expressed Genes for Diseases
Study: GSE4479
Link: http://www.ncbi.nlm.nih.gov/geo/query/acc.cgi?acc=GSE4479
Set type: disease perturbation
Association: gene-disease associations by differential expression of gene following disease perturbation
Measurement: gene expression by microarray

Increased expression (300):
SLC4A3, WHRN, NME2, TROAP, CDH22, PNPLA2, UBOX5, GADL1, KCP, ZDHHC3, RABEPK, FAIM2, IL15RA, GSTM1, RPS8, MED26, TSPAN11, VSIG10, DOK3, TEX10, G3BP2, NEU1, ASAH2, COG5, KCNE3,
INS, KRT78, ASB8, KCNJ10, GOLM2, GBP6, TTI2, ERF, NINJ1, PRUNE1, CCIN, HS6ST2, GAL3ST1, MRPS26, ATRN, ADAT3, PBX4, NDFIP1, LAMA4, ACVR2B, COL13A1, STC2, MEF2B, NFAM1, FLVCR1,
ANO10, SCN5A, TPSG1, KLHL11, USP2, ENPP1, TMEM140, SLC4A11, RPS28, SBSN, KLHDC2, DBH, ARSG, UPK3B, POGZ, RGS6, AKAP7, BLOC1S4, RPL28, POU2F1, RNMT, LIPE, ISCA2, FOLR2, HOOK2,
TTC39A, LAMA2, H3C7, PTDSS2, RAD18, BMP2K, SOX1, NPHP1, PTGES, NMRK1, ZNF184, SOWAHB, RAPGEF3, JDP2, RABL3, NRARP, HTRA1, ISX, JUND, NFKB2, VMP1, ACER1, ATP5MJ, SERPINA10, TIGD3,
BAG4, SMYD5, NPC1L1, USP22, MBNL2, PRRC1, RHOJ, DAZ2, LDHC, MGAT3, CA9, NMRAL1, FANCD2, SLC16A3, SLC35E2B, SYTL3, MYO1C, MYO7A, GATAD2A, CYTH3, CFAP54, RAPGEFL1, PLEKHD1, CNPY3, HSPB6,
SNRNP200, AFF1, SORBS3, SCAMP5, EPB41L4A, PKP1, TREX2, B4GALNT2, ADAMTS9, PPARA, MRPL15, GCLC, NFKBIA, RHOU, LRRC14, ALDH7A1, DACT2, ARHGAP23, GAA, TNFAIP3, RXYLT1, SH2D6, TXNRD3, MUC5AC, KIAA1549,
CACNG2, SYK, WDR37, ADGRG3, HKDC1, FBXO4, PLEKHM1, CABYR, TRPV6, MTMR2, BRS3, COL23A1, NUCB2, MMP14, IL12A, CHAF1B, KRT71, SNUPN, WWP2, GJD2, LIMCH1, RAB11FIP1, ZNRF4, DDX49, C6orf89,
LRRC19, GMPR, RRAS2, LAMC1, SLC27A1, SLC6A17, ENHO, LBX2, C11orf86, SPATA25, CACNB3, MAPK8IP2, RNF130, NSUN7, HAGHL, FLYWCH1, BNC2, PPP2R5B, HMGN1, LTBP1, NETO1, MDH1, KANK3, SPRY1, ARF5,
FRMD5, SPATA24, STK24, TEKTL1, DDX19B, AMELY, MYADML2, BORCS5, SYN1, NFIB, MNT, ECSCR, ASXL1, SLC22A25, VTCN1, TTLL10, PEX19, IFT46, MSR1, INTS5, ACOT2, ZBTB22, RPS25, ADCY1, SERP2,
BEND3, MKRN1, PCARE, MYO1E, PLCD3, NRIP1, MIP, ASPH, CPLX1, EIF4ENIF1, APTX, THBS3, DPYSL3, CD40, TH, ROMO1, SESTD1, XKR6, TMEM72, NAIF1, EPN3, PHF20, PARP12, VMAC, FGF11,
NXPH2, CPB2, SUGP1, OASL, TDG, TRDMT1, TLN2, TLR5, CH25H, TBC1D8, TRIM46, TFDP2, DUSP1, PMEPA1, ADCY2, CD300A, ST6GALNAC4, SLC6A13, MAPK13, KDSR, ETV5, PLCL2, SHE, RPS5, PSMD9,
NEMP2, AKR1C3, TSNAXIP1, TMOD2, B4GALNT1, PIGT, MC1R, SMPD3, IZUMO4, ARPP21, ANGPT4, NPY, BTLA, TBC1D30, CMTM5, AMBP, SLC34A2, MMP7, OPN1LW, GIPC1, REM1, NPAS4, FAM131C, ZSWIM4, NMBR

Decreased expression (300):
LXN, SLC26A6, DBI, ZNF22, PIGF, SLC35A5, BRPF3, RBM20, CLK4, CES4A, TOB1, ORC4, UQCC4, ING1, ZBTB37, GID4, ZNF790, UBE4B, DPYSL2, OSBPL8, PRKX, CAPZA1, AP1S2, CDPF1, POLR2G,
C1orf52, PPP2R2A, ORMDL1, DYRK2, GSTK1, ELK3, GALNT12, VPS36, ITM2B, ARPP19, RASA1, VPS13B, RPA1, C2CD3, PANK2, ZNF148, ZNRF2, CYRIB, SRP14, FAM8A1, NSUN3, TBCCD1, NUP50, PRP4K, MAN1A1,
ZNF597, MED19, ABHD13, MRPL58, PDCL3, LCP1, TMEM185A, EXOSC1, GNG5, NKG7, NABP1, ARF4, FERRY3, UBE2A, KLHL27, N4BP2L1, ABI1, PPP4R2, ZC4H2, RCBTB2, CHID1, CAND1, CCL24, SELL, GMPR2,
MFSD11, RAB21, NUDT21, ETFBKMT, SPATA6, TPD52L2, CYLD, TAF1, SLC9A6, ZG16, CHD9, CBX1, E2F5, TES, RGS3, CEP68, CDC42EP3, LRCH3, CNOT8, VPS26B, CCR9, SPRING1, ST8SIA4, CKLF, CREBZF,
DPY19L3, PGRMC2, C1orf21, RAPGEF4, SHROOM1, MYNN, DEGS1, PRDM10, MRPS25, PAIP2B, FGF13, ZNF706, ZNF726, NDUFB8, HSD17B11, MRPL33, SDHAF4, GOPC, BMERB1, FBXL8, MSL3, LFNG, MOCOS, RAP2C, ST13,
ATG16L2, MXD4, SETD6, ABRAXAS2, ZBTB1, ADAT1, CAPN7, RNF13, FMO5, RGS10, FNTA, NDUFAB1, ARMCX3, CLIP1, RAB14, GGCT, PPP1R3E, ARHGAP12, DPY30, MRPS6, C6orf136, RECQL, LZIC, MCTS1, CCNG1,
ITGAE, UGP2, SLC7A6OS, ENTPD1, PTPN2, CD200R1, FBH1, MOB3A, SLC26A2, BCL10, CHDH, GTF2A1, ZNF236, DR1, MON2, IFT172, NRG4, AIDA, PRKCB, CD3D, SIRT5, CFDP1, CCDC126, MAD1L1, PRDM15,
LRBA, RABEP1, MADD, SEL1L3, THUMPD3, OTUD1, MOB3B, HECTD3, DHX29, TIGD2, RNF141, PLEKHJ1, RPL22, ZMYM2, IL4, TMC6, PHLDA1, UTP11, AP4S1, C15orf40, NTAQ1, APPL1, EFR3A, TTC21B, HECA,
LMBRD1, ATF4, ESCO1, MTPAP, GLP1R, ZNF248, EPM2AIP1, STAG2, GYG1, TMEM129, FBXL14, AAK1, RPS24, TRAT1, IFT80, NAA25, JAZF1, NHLRC3, RAB3D, DNAJA1, ECH1, GABPA, OTULINL, GPD2, STK38L,
TYW1, RBBP7, THAP2, GALM, NGLY1, RAP1B, ZNF250, IL16, ADCY7, TOB2, MIER1, AGA, GASK1B, SUSD6, KCNS1, TUFM, AMDHD1, ST3GAL2, METTL3, GLIPR1, TMEM168, C21orf91, TADA1, EPS15L1, MSRB2,
HECTD4, CASP6, STK36, HNRNPC, AAGAB, WDR82, UBE2F, PARP8, LBR, SIAE, CD53, NEDD9, SEPTIN6, TAF7, CD7, PGM2L1, PDZD8, WRN, RAP1A, MKKS, TMPRSS13, ATP6V1D, CCDC47, TTC9C, C14orf119,
DNAAF2, ITGB3, PCMTD1, PURB, PCM1, MON1B, METTL26, TRPM3, NOL8, FOXK2, S100A10, KRR1, CYP4V2, SDF2, PFDN4, FASTKD3, HOXD13, TMEM109, RASGRP1, WLS, DHRS7, GM2A, TNFRSF13B, DYNLL1, VAV3
